Phenotype: intrinsic apoptotic signaling pathway by p53 class mediator
Species: Danio rerio
Database: ZFIN single-gene phenotypes, by affected structure or process
Description: The series of molecular signals in which an intracellular signal is conveyed to trigger the apoptotic death of a cell. The pathway is induced by the cell cycle regulator phosphoprotein p53, or an equivalent protein, and ends when the execution phase of apoptosis is triggered.
Identifier: GO:0072332
Synonyms: intrinsic apoptotic signaling pathway by signal transduction by p53 class mediator
Parent terms: is a signal transduction by p53 class mediator; is a intrinsic apoptotic signaling pathway
Aspect: biological process

Genes whose perturbation gives this phenotype (3):
- eftud2 (elongation factor Tu GTP binding domain containing 2): (increased occurrence) eftud2<fn10a/fn10a> (TL) ZDB-PUB-161203-16
- aurka (aurora kinase A): (increased occurrence) WT + MO1-aurka ZDB-PUB-130204-4
- cebpa (CCAAT enhancer binding protein alpha): (increased occurrence) cebpa<rj31/rj31> ZDB-PUB-151030-9
